Organism: Homo sapiens
Source: miEAA, miRPathDB GO Biological process mature

microRNAs (7):
hsa-let-7c-5p, hsa-miR-184, hsa-miR-196b-5p, hsa-miR-200c-3p, hsa-miR-221-3p, hsa-miR-34a-5p, hsa-miR-4804-5p

microRNA set: negative regulation of response to endoplasmic reticulum stress
